microRNA set: CSRP2BP
Species: Homo sapiens
Database: miEAA, NPInter precursor

microRNAs (1):
- hsa-mir-26a-1
